# Migratory dendritic cell, Conjunctiva

Organism: Mus musculus
Source: CellMarker 2.0
Tissue: Conjunctiva
Condition: normal

Marker genes (9):
- Ccl22 (C-C motif chemokine ligand 22): experiment (PMID 35361907)
- Ccl5 (C-C motif chemokine ligand 5): experiment (PMID 35361907)
- Ccr7 (C-C motif chemokine receptor 7): experiment (PMID 35361907)
- Cd74 (CD74 antigen (invariant polypeptide of major histocompatibility complex, class II antigen-associated)): experiment (PMID 35361907)
- Cst3 (cystatin C): experiment (PMID 35361907)
- FASCIN1: experiment (PMID 35361907)
- H2-Ab1 (histocompatibility 2, class II antigen A, beta 1): experiment (PMID 35361907)
- Marcksl1 (MARCKS-like 1): experiment (PMID 35361907)
- Tbc1d4 (TBC1 domain family, member 4): experiment (PMID 35361907)

Papers: Single-cell transcriptional profiling of murine conjunctival immune cells reveals distinct populations expressing homeostatic and regulatory genes. Mucosal immunology 2022 (PMID 35361907)
